Organism: Gallus gallus
Source: Gene Ontology annotations
Aspect: molecular function
Evidence codes: IEA electronic annotation

Genes annotated directly (2):
- IL6ST (interleukin 6 signal transducer): contributes to, IEA
- LIFR (LIF receptor subunit alpha): contributes to, IEA

GO term: leukemia inhibitory factor receptor activity
Combining with leukemia inhibitory factor (LIF) and transmitting the signal from one side of the membrane to the other to initiate a change in cell activity.
Identifier: GO:0004923
Synonyms: LIF receptor activity
Parent terms: is a ciliary neurotrophic factor receptor activity
